M14.31 Cell cycle
Homo sapiens, BloodGen3 blood transcription modules

Module aggregate: A3
Method: co-expression across 16 blood transcriptome conditions

Genes (22):
- PAN2 (poly(A) specific ribonuclease subunit PAN2)
- LUC7L (LUC7 like)
- SLC7A6 (solute carrier family 7 member 6)
- ZDHHC8 (zDHHC palmitoyltransferase 8)
- LIG1 (DNA ligase 1)
- ITPR3 (inositol 1,4,5-trisphosphate receptor type 3)
- N4BP2L2 (NEDD4 binding protein 2 like 2)
- METTL17 (methyltransferase like 17)
- NSUN5P1 (NSUN5 pseudogene 1)
- AP3M2 (adaptor related protein complex 3 subunit mu 2)
- RAB3IP (RAB3A interacting protein)
- MLLT6 (MLLT6, PHD finger containing)
- AARSD1 (alanyl-tRNA synthetase domain containing 1)
- ANAPC4 (anaphase promoting complex subunit 4)
- EML4 (EMAP like 4)
- NAT9 (N-acetyltransferase 9)
- CDK10 (cyclin dependent kinase 10)
- RABL2B (RAB, member of RAS oncogene family like 2B)
- ECHDC2 (enoyl-CoA hydratase domain containing 2)
- MTMR10 (myotubularin related protein 10)
- ACYP1 (acylphosphatase 1)
- LOC728734
